Organism: Caenorhabditis elegans
Source: Alliance of Genome Resources disease annotations
Evidence codes: IEA electronic annotation

Associated genes (2):
- ceh-24 (Homeobox protein ceh-24): implicated via orthology, IEA based on NKX2-1 (Hsa)
- vps-13A (Vacuolar protein sorting-associated protein 13): implicated via orthology, IEA based on VPS13A (Hsa)

Further genes annotated to more specific terms (95):
aak-1, aak-2, ace-1, ace-2, ace-3, ace-4, atf-7, atg-18, cbp-1, ced-3, ced-9, cest-2.3, cey-2, cey-3, clp-1, clp-3, clp-4, clp-6, clp-7, cri-2, csp-3, ctl-1, ctl-2, ctl-3, cyc-2.1,
cyc-2.2, dhhc-13, dhhc-14, dnj-1, dnj-13, dnj-26, dop-1, fkb-1, fkh-7, fzo-1, gei-8, git-1, gln-1, gln-2, gln-3, gln-5, gln-6, glr-1, glt-1, glt-3, glt-5, glt-6, glt-7, gpx-3, gpx-4,
gpx-5, gsr-1, gss-1, gta-1, H43I07.1, haao-1, hmg-5, hsf-1, hsp-1, hsp-110, htt-1, itr-1, jph-1, K03B8.6, lin-1, met-2, nab-1, nmr-2, npr-6, nsy-1, parp-1, pbs-1, pdr-1, plst-1, rbr-2,
rrsr-1, rsp-1, rsp-2, sdpn-1, sin-3, sir-2.1, skn-1, sknr-1, slo-1, tbp-1, timp-1, toca-1, toca-2, trak-1, unc-17, vdac-1, Y38E10A.8, Y73B3B.1, zmp-2, zmp-3

Disease: choreatic disease
A movement disease characterized by brief, semi-directed, irregular movements that not repetitive or rhythmic, but appear to flow from one muscle to the next.
Identifier: DOID:12859
Synonyms: BCH; benign hereditary chorea; benign hereditary choreas; BHC; Chorea; Chorea Disorder
Parent terms: is a movement disease; is a Dyskinesias
Child terms with annotated genes: neuroacanthocytosis (1); paroxysmal nonkinesigenic dyskinesia 3 (1); Huntington's disease-like 2 (1); 3-methylglutaconic aciduria type 3 (1); Huntington's disease (92)
